Gene set: RUVBL2
Organism: Homo sapiens
Source: Harmonizome dataset Hub Proteins Protein-Protein Interactions
Set type: hub protein
Association: protein-hub protein associations from aggregated protein-protein interaction data
Measurement: association by data aggregation
RuvB-like AAA ATPase 2. This gene encodes the second human homologue of the bacterial RuvB gene. Bacterial RuvB protein is a DNA helicase essential for homologous recombination and DNA double-strand break repair. Functional analysis showed that this gene product has both ATPase and DNA helicase activities. This gene is physically linked to the CGB/LHB gene cluster on chromosome 19q13.3, and is very close (55 nt) to the LHB gene, in the opposite orientation. [provided by RefSeq, Jul 2008] (NCBI Entrez Gene Database, 10856)
Link: http://www.ncbi.nlm.nih.gov/gene/10856

Genes (204):
ABCC8, ABCF1, ACP6, ACTB, ACTG1, ACTL6A, ACTR5, ACTR6, ACTR8, AGO1, AGO2, AIRE, APPL1, APPL2, ARF6, ARFIP2, ATF2, ATG9A, ATP2C1, ATP6V1B1, BCAS1, BCL3, BRD8, C11orf68, CASTOR3P,
CCAR2, CCDC87, CDK7, CDK9, CEBPZ, CFDP1, CNOT1, CNOT9, CPA2, CTNNB1, CTNNBIP1, CYP19A1, DDX23, DDX42, DKC1, DMAP1, DMC1, DNASE2, DNM2, DPCD, DPM1, EAF1, EFEMP2, EFTUD2, EIF3B,
ENG, EP400, EPC1, EPC2, ERVK-6, ESR1, EXOSC10, FBL, FDFT1, GABARAPL1, GCN1, GRB2, HDAC1, HDAC2, HDAC4, HINT1, HNRNPU, HSP90AA2P, HSPA1L, HSPA5, ICE2, IDH2, IKBKE, ING3, INO80,
INO80B, INO80D, INO80E, KAT2A, KAT5, KPNB1, MAP1LC3A, MAP1LC3B, MAP3K1, MAP3K14, MAP3K3, MAP3K7, MATR3, MCRS1, MEPCE, MLH1, MME, MORF4L1, MORF4L2, MRGBP, MSH6, MYC, NDRG1, NEK6, NFKB1,
NFKB2, NFKBIE, NFRKB, NME2, NOP58, NOPCHAP1, NTPCR, NUFIP1, OLA1, PAAF1, PCBP1, PCBP2, PCBP3, PCNA, PDRG1, PFDN6, PHB2, PIH1D1, PIN4, PLOD2, PLSCR4, PMM1, PMS2, POLR2B, POLR2E,
POLR2H, PON2, PPIP5K1, PPP1CA, PRKAB1, PRPF8, RELA, RFC4, RFC5, RGS20, RIOK3, RIPK3, RNF4, RO60, RPA2, RPAP2, RPAP3, RPL30, RPL38, RPL7AP7, RPLP0, RPN1, RPN2, RPS11, RPS2,
RPS4X, RRAGC, RUVBL1, RUVBL2, RYBP, SENP1, SENP6, SETD2, SIN3A, SMC3, SMG1, SNU13, SPSB1, SRCAP, SRF, SRR, SRRM2, STAP1, TAB2, TAF1, TAF9, TBK1, TBP, TCF3, TELO2,
TERT, TFPT, TNFRSF14, TNIK, TRAF2, TRAF3IP2, TRAF6, TRAPPC2, TRIM21, TRIM24, TRIM28, TRIP4, TTI1, TTI2, UCHL5, UPRT, UQCRC1, URI1, USP7, UXT, VPS72, WDCP, YEATS4, YWHAE, YWHAZ,
YY1, ZNHIT1, ZNHIT2, ZNRD2
